polycythemia
Rattus norvegicus, Alliance of Genome Resources disease annotations

A bone marrow disease characterized by an increased number of red blood cells in the bloodstream resulting in thicker blood and reduced blood flow.

Identifier: DOID:8432
Synonyms: erythrocythemia; erythrocytoses; Erythrocytosis; polycythemias
Parent terms: is a bone marrow disease; is a hematopoietic system disease
Child terms with annotated genes: hypermanganesemia with dystonia 1 (1); primary polycythemia (21); acquired polycythemia (2)
Evidence codes: IEA electronic annotation; IEP expression pattern

Associated genes (10):
- Serpine1 (serpin family E member 1): marker, IEP PMID:9405184
- Gata1 (GATA binding protein 1): marker, IEP PMID:27587253
- Epas1 (endothelial PAS domain protein 1): implicated via orthology, IEA based on EPAS1 (Hsa)
- Hbb-bt (hemoglobin, beta adult t chain): implicated via orthology, IEA based on HBB (Hsa)
- Egln1 (egl-9 family hypoxia-inducible factor 1): implicated via orthology, IEA based on EGLN1 (Hsa)
- Epor (erythropoietin receptor): marker, IEP PMID:27587253 | implicated via orthology, IEA based on EPOR (Hsa)
- Hbbl1 (hemoglobin subunit beta like 1): implicated via orthology, IEA based on HBB (Hsa)
- Ace (angiotensin I converting enzyme): implicated via orthology, IEA based on ACE (Hsa)
- Hbb-b1 (hemoglobin, beta adult major chain): implicated via orthology, IEA based on HBB (Hsa)
- Vhl (von Hippel-Lindau tumor suppressor): implicated via orthology, IEA based on VHL (Hsa)

Further genes annotated to more specific terms (17):
- Gstm2 (glutathione S-transferase mu 2)
- Gsr (glutathione-disulfide reductase)
- Snx16 (sorting nexin 16)
- Slc30a10 (solute carrier family 30, member 10)
- Sh2b3 (SH2B adaptor protein 3)
- Jak2 (Janus kinase 2)
- Epo (erythropoietin)
- Hfe (homeostatic iron regulator)
- Cd36 (CD36 molecule)
- Gstm1 (glutathione S-transferase mu 1)
- Hba-a1 (hemoglobin alpha, adult chain 1)
- Bcl2l1 (Bcl2-like 1)
- Hba-a3 (hemoglobin alpha, adult chain 3)
- Pxk (PX domain containing serine/threonine kinase like)
- Hba-a2 (hemoglobin alpha, adult chain 2)
- Bpgm (bisphosphoglycerate mutase)
- Elane (elastase, neutrophil expressed)
